Organism: Homo sapiens
Source: miEAA, miRPathDB GO Cellular component mature

microRNAs (1):
- hsa-miR-34a-5p

microRNA set: intrinsic component of mitochondrial outer membrane
